# Abl/Abl1

Organism: Mus musculus
Source: PTMsigDB
Category: kinase substrate sites curated by PhosphoSitePlus

Substrates and sites (14):
- Raph1 (Ras association (RalGDS/AF-6) and pleckstrin homology domains 1): Y479; Y1242
- Q3TF18: Y829
- Enah (ENAH actin regulator): Y296
- Cttn (cortactin): Y466
- Wasf2 (WASP family, member 2): Y150
- Abl1 (Abl proto-oncogene 1, non-receptor tyrosine kinase): Y393; Y226
- Cdv3 (carnitine deficiency-associated gene expressed in ventricle 3): Y120
- Dok1 (docking protein 1): Y361
- Zap70 (zeta-chain (TCR) associated protein kinase): Y318
- Bmpr1a (bone morphogenetic protein receptor, type 1A): Y458; Y453; Y457; Y467
- Dcx (doublecortin): Y125
- Prkcd (protein kinase C, delta): Y311
- Apbb1 (amyloid beta precursor protein binding family B member 1): Y547
- Cdk5 (cyclin dependent kinase 5): Y15
